Organism: Mus musculus
Source: Alliance of Genome Resources disease annotations
Evidence codes: IEA electronic annotation

Associated genes (2):
- Ahcy (S-adenosylhomocysteine hydrolase): implicated via orthology, IEA based on Ahcy (Rno)
- Ahcyl (adenosylhomocysteinase like): implicated via orthology, IEA based on Ahcy (Rno)

Disease: pyridoxine deficiency anemia
A nutritional deficiency disease that is characterized by normocytic anemia associated with deficiency of pyridoxine (vitamin B6), and has material basis in decreased intake, malabsorption, increased clearance or breakdown, and certain medications (eg isoniazid).
Identifier: DOID:8455
Synonyms: pyridoxine deficiency; vitamin B6 deficiencies; vitamin B6 deficiency; vitamin B6 deficiency syndrome
Parent terms: is a anemia; is a Vitamin B Deficiency
